SHORT syndrome
Mus musculus, Rat Genome Database disease ontology annotations

A syndrome of multiple anomalies whose name stands for short stature, hyperextensibility of joints, ocular depression, Rieger anomaly and teething delay which, along with mild intrauterine growth restriction, partial lipodystrophy, delayed bone age, hernias and progeroid appearance, that has material basis in heterozygous mutation in the PIK3R1 gene on chromosome 5q13.

Identifier: DOID:0111454
Synonyms: Aarskog-Ose-Pande syndrome; lipodystrophy-Rieger anomaly-diabetes syndrome; partial lipodystrophy with Rieger anomaly and short stature; Rieger anomaly-partial lipodystrophy syndrome; short stature, hyperextensibility, hernia, ocular depression, rieger anomaly, and teething delay
Parent terms: is a autosomal dominant disease; is a hypercalcemia; is a nephrocalcinosis; is a syndrome; is a Growth Disorders
Evidence codes: IAGP association of genotype and phenotype; ISO sequence orthology

Genes annotated directly (1):
- Pik3r1 (phosphoinositide-3-kinase regulatory subunit 1): IAGP from MouseDO; ISO from CTD; ISO from OMIM; 1 more
